PD089412
Homo sapiens, Probes & Drugs

Targets (6):
- KCNH2 (potassium voltage-gated channel subfamily H member 2): biochemical pActivity 4.41
- SLC6A3 (solute carrier family 6 member 3): cellular pActivity 5.3
- SLC6A4 (solute carrier family 6 member 4): cellular pActivity 8.1
- HTR7 (5-hydroxytryptamine receptor 7): biochemical pActivity 6.08
- CYP2D6 (cytochrome P450 family 2 subfamily D member 6 (gene/pseudogene)): biochemical pActivity 4.7
- SLC6A2 (solute carrier family 6 member 2): cellular pActivity 7.7
